Organism: Mus musculus
Source: miEAA, miRTarBase mature

microRNAs (3):
- mmu-miR-15a-5p
- mmu-miR-31-5p
- mmu-miR-7b-5p

microRNA set: Stk40
